Organism: Aspergillus nidulans FGSC A4
Source: Gene Ontology annotations
Aspect: biological process
Evidence codes: IEA electronic annotation

Genes annotated directly (1):
- tim10: involved in, IEA

GO term: beta barrel protein insertion into mitochondrial outer membrane
The import of beta barrel proteins from the cytosol and their insertion into the mitochondrial outer membrane.
Identifier: GO:7770063
Synonyms: TOM-SAM pathway
Parent terms: is a intracellular protein transport; is a protein insertion into mitochondrial outer membrane; is a protein localization to mitochondrion; is a protein localization to membrane; is a mitochondrial protein import pathway
